HSPA8
Homo sapiens, miEAA, miRTarBase mature

microRNAs (85):
- hsa-miR-3666
- hsa-miR-607
- hsa-miR-587
- hsa-miR-454-3p
- hsa-miR-151a-5p
- hsa-miR-105-5p
- hsa-miR-16-5p
- hsa-miR-7853-5p
- hsa-miR-149-5p
- hsa-miR-6509-5p
- hsa-miR-526b-3p
- hsa-miR-3692-3p
- hsa-miR-106b-5p
- hsa-miR-4295
- hsa-miR-142-5p
- hsa-miR-625-3p
- hsa-miR-580-3p
- hsa-miR-4436b-5p
- hsa-miR-1297
- hsa-miR-519a-3p
- hsa-miR-503-5p
- hsa-miR-340-5p
- hsa-miR-20b-5p
- hsa-miR-106a-3p
- hsa-miR-195-5p
- hsa-miR-548ah-5p
- hsa-miR-6838-5p
- hsa-let-7b-5p
- hsa-miR-365a-3p
- hsa-miR-519d-3p
- hsa-miR-26a-5p
- hsa-miR-301b-3p
- hsa-miR-6509-3p
- hsa-miR-646
- hsa-miR-4524a-5p
- hsa-miR-5089-3p
- hsa-miR-519b-3p
- hsa-miR-802
- hsa-miR-320a-3p
- hsa-miR-338-5p
- hsa-miR-130a-3p
- hsa-miR-93-5p
- hsa-miR-10a-5p
- hsa-miR-205-5p
- hsa-miR-26b-5p
- hsa-miR-106a-5p
- hsa-miR-130b-3p
- hsa-miR-877-5p
- hsa-miR-615-3p
- hsa-miR-92a-3p
- hsa-miR-497-5p
- hsa-miR-3667-3p
- hsa-miR-365b-3p
- hsa-miR-4796-3p
- hsa-miR-3671
- hsa-miR-6868-3p
- hsa-miR-32-3p
- hsa-miR-33a-3p
- hsa-miR-4524b-5p
- hsa-miR-15a-5p
- hsa-miR-6826-3p
- hsa-miR-1914-5p
- hsa-miR-5697
- hsa-miR-33a-5p
- hsa-miR-301a-3p
- hsa-miR-6734-3p
- hsa-miR-20a-5p
- hsa-miR-15b-5p
- hsa-miR-25-3p
- hsa-miR-6810-3p
- hsa-miR-6074
- hsa-miR-4272
- hsa-miR-3064-3p
- hsa-miR-3609
- hsa-miR-424-5p
- hsa-miR-331-3p
- hsa-miR-4307
- hsa-miR-4465
- hsa-miR-130b-5p
- hsa-miR-448
- hsa-miR-324-3p
- hsa-miR-17-5p
- hsa-miR-5590-3p
- hsa-miR-519c-3p
- hsa-miR-6801-3p
